MAP3K20 (mitogen-activated protein kinase kinase kinase 20)
Homo sapiens, KEA3, prePPI library

Content: binding partners predicted by PrePPI

Interacting proteins (730):
IRS1, CCNE1, CTNNB1, LRRK2, MAP3K13, MAPK8, PKN2, BICC1, DDAH2, SH2D3C, SIK2, GNAI3, SAMD9L, STK24, CASK, STK3, TRAF5, SRMS, KDM6B, PRKDC, GAB2, ATR, MAP3K2, BMP2K, DYRK2,
RB1CC1, ARAF, LYN, BCL3, PRAG1, MAP3K9, PRKG2, EZH2, IL6ST, EPHA4, PKD2, CAMK4, STK25, TIE1, DBNL, NEK2, PASK, ZEB2, RPL10, STRADA, AMHR2, TRIB2, EPHA1, BTK, MAP4K3,
SASH1, BIRC5, MACF1, DSTYK, ESX1, FGD4, KAZN, EPHA10, UBE2D3, SOCS1, TBK1, TP73, GADD45B, RPS6KA4, PTK2, RPS6KA1, CSNK1A1, ASAP1, NFKB1, PIK3R4, VRK3, SAMSN1, BFAR, PIK3CB, STRADB,
PRKAA1, BUB1, CDK18, RAD23B, AR, RBBP8, GNAQ, MAP4K4, SIK3, MAPKAPK2, CASP3, ERCC6, DCLK1, YWHAZ, DDR1, BIRC7, SH3RF1, YWHAG, MAP3K7, MYLK, SGMS1, TNIK, CAMKK2, PSMG2, ATG16L1,
STK16, GADD45G, YWHAQ, CDC20, EP300, CRMP1, MAP2K4, RBBP7, WNK1, PTK6, PRKAB1, STAT5A, CDK11B, TNK2, POMK, GRK6, HSPA4, IKBKG, CASP8, ERN1, FLT1, CDK14, MAP3K3, ING4, EPHB3,
KRAS, MAPK11, PAK6, PRKCE, HSPA5, NEK11, CCNA2, SP100, STAT1, GAS7, RYK, STK31, TRAF4, RPS6KC1, NUAK1, DST, CHUK, MAP2K3, GNAS, KIT, MAST2, PLK2, CDK15, GNB4, CCNE2,
CSNK2A2, MPP1, CNKSR2, MALT1, ANKK1, CLTC, STK38L, DAPK3, YWHAE, CAMKK1, CLK4, ABI1, JUN, THBS1, MAPK6, RBX1, CILK1, EIF2AK4, ITGB3, ATXN1, GNA15, CCND3, PRKX, GNAT1, NEK4,
ULK4, PRP4K, TBCK, FGFR3, PPFIA4, BARD1, PARD6A, PTEN, RNF19A, MCM7, PXK, NEK6, MBD4, ERBB3, CRKL, TLK1, PLK4, SIRT1, MAP3K12, ZNF593, FGR, GRB2, GRK5, EPHA6, HCK,
SH2B2, STAT3, CNKSR3, STK40, ESR1, PPFIA1, ECT2, DCLK2, MIER1, UACA, CAMK2D, ZNF746, RIPK1, DDR2, APOA1, PRKCD, CLK1, TRIO, YWHAB, PRKCZ, ANKS6, ABL1, PIM3, STK4, STK17B,
BAG3, RPS6, ZNF775, PTPN11, ANKRD50, AIDA, FGFR2, ADORA1, MUL1, CCND1, IKBKE, SMARCA4, CUL2, RPS6KA5, CSNK2A1, PARP1, TGFBR1, DYRK1A, CUL5, PSMD10, NTHL1, KSR1, PRKAR1A, STK11, CSNK2A3,
AKT2, CSK, CDKL2, ABL2, GSK3A, PKDCC, MAST1, MUSK, HDAC1, SMARCB1, ZWILCH, TFG, TYK2, DAPK1, KDR, CDK7, TRIB1, PRKD3, FBXO6, ETS1, IKBKB, VPS33B, CDKN2C, GNAL, BMP4,
NEDD4, PAK1, SMAD3, FKBP1A, RUNX1T1, CALR, ACVRL1, ADAM9, DYRK3, GRK4, ACVR1C, MAP3K4, RBL2, ILK, SFN, CRK, BRAF, RPS6KB2, SOCS3, MAPK12, DYRK4, NABP1, SGK2, SYK, MDM2,
MSH6, FEM1A, AIFM1, NEDD1, IRS2, CD44, SQSTM1, CAMK2A, EGFR, DUSP10, AAK1, SCML4, ZDHHC17, CCNF, AKT1, PAK4, ZNF567, ANKMY2, MAP2K5, CDK16, MAPK15, MAPK14, GUCY2D, MAPK8IP3, PKN1,
MAP3K14, KSR2, ABRAXAS1, NRBP1, ANKS4B, DTL, GRB10, PRKCI, SHC1, RIOK3, RB1, FZR1, SRPK2, PPP1R12A, CORO1C, MINK1, GNAI2, DAXX, UBD, FGFR1, DGKH, MAP3K8, MAP4K2, CBLC, HDAC3,
CDK20, LIMK1, CDK1, NEDD4L, NCOR1, IGF1R, WDR33, TRAF2, F2R, ARRB2, TAOK1, PRKCH, MDFIC, NPHP1, MAPK8IP1, TGFBR2, DGKD, PRKCB, RTN4, TRIM28, MAPK9, CSF1R, SPEG, CCNY, MARK2,
MAP4K5, ERBB2, STYK1, INPPL1, CDKN1A, GNB1, NLK, CSNK1G2, MAP3K10, CSNK1E, TOPBP1, PRKD2, CCNT2, ANKS3, MEN1, CDKL1, CAMK1, RET, IRAK1, STIM2, APC, VCAM1, ULK1, BRIP1, TTN,
NEK9, MLH1, PRKG1, RAF1, TERF2, ULK2, RHOA, TRAF6, JAK1, STK38, MAPK1, BLM, CSNK1G1, MAPK7, PRKCQ, DIPK1A, HIPK2, PIM1, ERCC8, PRKCA, ITK, STK32C, LATS1, PPFIBP2, LMTK3,
NUAK2, PTK2B, PRKY, MAP3K6, VCP, TP53, CUL4A, BMPR1A, DYRK1B, SLK, INVS, MAPK10, CHAF1B, ERN2, MASTL, CDKL5, NPM1, EPHA2, GRK3, ATM, IRAK4, TRRAP, INSR, CIT, PRKACA,
PRKACG, DMPK, TEX14, DCLK3, MAP3K5, IRAK3, MET, MERTK, MAP3K1, RBL1, MYLK2, PPP1R2, MARK3, SBK2, NTRK1, TEC, FRS2, CABLES1, CDC42BPA, CAMK1D, TTK, DGKZ, L3MBTL3, PML, SH2D3A,
MARK4, MAST4, CCNT1, ROCK2, UIMC1, CDK10, GOLGA4, FES, MATK, AXL, CDC42BPG, ERBB4, TTBK2, C19orf47, NEK7, CCNG1, SAMHD1, ACVR1, MAP3K11, ITGA2, RPS6KA3, PHC3, CDK6, DDHD2, CCNA1,
CLK2, XPO1, CDK13, ROR1, CDKN2A, TP63, PRKAR2B, CSNK1D, CD81, FBXW7, WNK3, EIF2AK1, PAK2, GRK7, JAK3, TEK, CDK4, NOTCH2, PDGFRB, CDK8, NEK3, CHEK2, PAK3, TESK2, NFKBID,
CLK3, STK33, MDFI, XIAP, ITGA5, ACVR2A, FRK, MAP4K1, STAT5B, ITGA1, EPHA7, BRCA2, AURKA, CDK5R2, JAK2, ACAP2, GSK3B, HRAS, ROCK1, CABLES2, PLK1, RIPK2, CDC42, CCNK, RPS6KB1,
CUL3, PSEN1, PRKAR1B, PRKCG, MAP2K6, NPR1, TRAF1, NTRK3, LATS2, SAMD9, GRK2, RAB5A, CDK5, CCNG2, PRKAR2A, EPHA8, IRAK2, CDK17, IGHM, MELK, CUL1, TRIB3, MAPKAPK5, RAPGEF3, STK36,
MYO3B, ROR2, CDK2, CASP7, PSMD1, SMURF1, EPHB1, PRKAG1, GAREM1, EPHB4, XRCC1, BABAM1, LCK, STK32B, GRK1, SIK1, PEAK1, SAMD13, FYN, PDGFRA, NFKBIA, EMC2, STK39, KISS1R, CDC7,
PPP2R5C, NTRK2, EPHA5, FGF2, GAREM2, TERF1, TAOK2, TAOK3, SMC1A, MAPK3, TRPA1, DUSP3, SCYL2, BRCA1, BRSK1, TLK2, AKT3, EGF, HIPK3, CHEK1, PIM2, PRKAA2, NEK1, CDKN2B, ELAVL1,
YWHAH, MLKL, YES1, PSKH1, CLSPN, UNC119, NSMAF, BUB1B, ROS1, XRCC6, PKMYT1, ZFP2, STK35, MAP2K7, ARHGEF6, GRM1, PRKD1, CCNO, CDC42BPB, OXSR1, TP53BP2, NOTCH1, ALK, CAMK2G, SAMD14,
CCND2, SUMO1, DLG1, UHMK1, BMPR2, IBTK, PDPK1, AP2A1, HIPK1, BRSK2, FLNA, DAPK2, EPHB2, LRRK1, L3MBTL1, MAP3K21, FER, NCK2, BLK, PHKG2, STRAP, GNAT2, RAI14, STK17A, GNA13,
ADNP, PTK7, ACVR1B, SAMD7, MAPKBP1, CKS1B, SGK3, CSNK1G3, NCK1, MIDN, MAST3, MAP2K2, SRC, MAPK4, WDR11, FGFR4, RASA1, MOK, RBBP4, RIPK3, APP, PHIP, PHKG1, NBN, TXK,
HACD3, ITSN1, CFLAR, PRKACB, EDN1, CDKN2D, LIG4, ZWINT, ITGB2, IL1B, BMX, ACVR2B, CDK9, MRE11, PLK3, ZNF33A, PKN3, MAP2K1, VRK2, CCNB1, RPS6KA2, MAPK8IP2, CCDC69, MAP3K20, PKIA,
TPR, H2AX, KALRN, MYC, SORBS3
